Gene set: thymus lipoma
Species: Homo sapiens
Database: Harmonizome dataset DISEASES Text-mining Gene-Disease Association Evidence Scores
Set type: disease
Association: gene-disease associations from automated text-mining of biomedical literature
Measurement: association by text-mining

Genes (11):
MB INHA HMGA2 KRT8 PTPRC KRT19 KRT20 KRT7 SYP CD5 HLA-B
